Gene list: TG(20:3n6/20:4(8Z,11Z,14Z,17Z)/18:3(9Z,12Z,15Z))
Species: Homo sapiens
Database: Harmonizome dataset HMDB Metabolites of Enzymes
Link: http://www.hmdb.ca/metabolites/HMDB53958
Set type: metabolite
Association: protein-metabolite associations by manual literature curation
Measurement: association by literature curation

Genes (34):
- CPT1B (carnitine palmitoyltransferase 1B)
- APOE (apolipoprotein E)
- PNPLA3 (patatin like domain 3, 1-acylglycerol-3-phosphate O-acyltransferase)
- PNLIPRP1 (pancreatic lipase related protein 1)
- APOB (apolipoprotein B)
- MOGAT2 (monoacylglycerol O-acyltransferase 2)
- MOGAT1 (monoacylglycerol O-acyltransferase 1)
- CPT1A (carnitine palmitoyltransferase 1A)
- CETP (cholesteryl ester transfer protein)
- PLB1 (phospholipase B1)
- LIPG (lipase G, endothelial type)
- CPT2 (carnitine palmitoyltransferase 2)
- SLC27A1 (solute carrier family 27 member 1)
- LPL (lipoprotein lipase)
- CD36 (CD36 molecule (CD36 blood group))
- LIPF (lipase F, gastric type)
- DGAT1 (diacylglycerol O-acyltransferase 1)
- P4HB (prolyl 4-hydroxylase subunit beta)
- LIPE (lipase E, hormone sensitive type)
- LIPC (lipase C, hepatic type)
- MOGAT3 (monoacylglycerol O-acyltransferase 3)
- APOA5 (apolipoprotein A5)
- APOA1 (apolipoprotein A1)
- PNLIPRP2 (pancreatic lipase related protein 2 (gene/pseudogene))
- CEL (carboxyl ester lipase)
- APOC3 (apolipoprotein C3)
- MTTP (microsomal triglyceride transfer protein)
- DGAT2 (diacylglycerol O-acyltransferase 2)
- CES1 (carboxylesterase 1)
- PNPLA4 (patatin like domain 4, phospholipase and triacylglycerol lipase)
- MGLL (monoglyceride lipase)
- LIPA (lipase A, lysosomal acid type)
- APOA4 (apolipoprotein A4)
- PNLIP (pancreatic lipase)
